spectrin
Mus musculus, Gene Ontology annotations

Membrane associated dimeric protein (240 and 220 kDa) of erythrocytes. Forms a complex with ankyrin, actin and probably other components of the membrane cytoskeleton, so that there is a mesh of proteins underlying the plasma membrane, potentially restricting the lateral mobility of integral proteins.

Identifier: GO:0008091
Parent terms: is a protein-containing complex; part of cortical actin cytoskeleton
Aspect: cellular component
Evidence codes: IDA direct assay; IEA electronic annotation; IMP mutant phenotype; ISO sequence orthology; ISS sequence or structural similarity; TAS traceable author statement

Genes annotated directly (6):
- Sptbn4 (spectrin beta, non-erythrocytic 4): part of, IEA; ISO; ISS PMID:11086001
- Spta1 (spectrin alpha, erythrocytic 1): part of, TAS PMID:11920196; IMP (part of erythrocyte) PMID:6234993; IEA; ISO
- Sptbn2 (spectrin beta, non-erythrocytic 2): part of, IEA; ISO
- Sptb (spectrin beta, erythrocytic): part of, IEA; ISO
- Prkcb (protein kinase C, beta): part of, IDA PMID:10534118
- Sptbn1 (spectrin beta, non-erythrocytic 1): part of, IEA
